GMP catabolic process (GO:0046038)
Homo sapiens, miEAA, GO Annotations indirect mature

microRNAs (50):
- hsa-miR-103a-3p
- hsa-miR-107
- hsa-miR-130a-3p
- hsa-miR-130b-3p
- hsa-miR-193b-3p
- hsa-miR-19a-3p
- hsa-miR-19b-3p
- hsa-miR-301a-3p
- hsa-miR-301b-3p
- hsa-miR-30c-5p
- hsa-miR-34a-5p
- hsa-miR-3666
- hsa-miR-4263
- hsa-miR-4282
- hsa-miR-4295
- hsa-miR-4509
- hsa-miR-454-3p
- hsa-miR-4671-3p
- hsa-miR-4744
- hsa-miR-4799-5p
- hsa-miR-548a-5p
- hsa-miR-548ab
- hsa-miR-548ad-5p
- hsa-miR-548ae-5p
- hsa-miR-548ak
- hsa-miR-548am-5p
- hsa-miR-548ap-5p
- hsa-miR-548aq-5p
- hsa-miR-548ar-5p
- hsa-miR-548as-5p
- hsa-miR-548au-5p
- hsa-miR-548av-5p
- hsa-miR-548ay-5p
- hsa-miR-548b-5p
- hsa-miR-548bb-5p
- hsa-miR-548c-5p
- hsa-miR-548d-5p
- hsa-miR-548h-5p
- hsa-miR-548i
- hsa-miR-548j-5p
- hsa-miR-548k
- hsa-miR-548l
- hsa-miR-548o-5p
- hsa-miR-548w
- hsa-miR-548y
- hsa-miR-559
- hsa-miR-576-5p
- hsa-miR-577
- hsa-miR-651-5p
- hsa-miR-8054
